Organism: Caenorhabditis elegans
Source: WormEnrichr library Coexpression Predicted GO Molecular Function 2018
Set type: genes predicted for the term from their co-expression with genes already linked to it

Genes (200):
aars-2, abce-1, alkb-8, apc-1, apc-17, atad-3, atl-1, atm-1, C17G10.1, cars-1, cdc-48.2, ced-7, cept-2, clh-5, clh-6, clk-2, cls-2, cmtr-1, cogc-3, cpsf-1, cra-1, csr-1, cua-1, cul-3, cye-1,
cyk-3, ddb-1, depd-5, dhc-1, dis-3, disl-2, dkc-1, dna-2, drp-1, dyci-1, ears-1, eat-3, eel-1, eelo-2, egl-45, ego-1, eif-2alpha, eif-2Bepsilon, eif-3.B, eif-3.C, eif-3.D, elpc-1, emb-4, erfa-1, erfa-3,
F22G12.4, F23H11.2, F46F11.1, fars-1, fars-3, fbf-2, fbxl-3, fkb-6, fzo-1, gla-3, glp-1, gmps-1, gop-1, haf-3, him-1, him-6, hpo-29, hsp-1, hsp-6, hsp-90, iars-1, iars-2, ife-3, ima-2, imb-3,
K02F3.12, K04C2.2, K12D12.5, kdin-1, klp-19, larp-1, lars-1, let-363, let-716, lin-41, luc-7L3, mac-1, map-2, marc-6, mdt-17, met-2, mre-11, mrp-7, msh-2, msh-5, msh-6, mut-7, natc-1, nhl-2, nmy-2,
nol-6, npp-10, npp-14, npp-9, nprt-1, nsun-1, nsun-2, nte-1, nuo-5, ocrl-1, par-4, parg-1, parn-1, parp-1, phka-1, phkg-1, pifk-1A, pik-1, pitr-1, pmr-1, pold-1, pole-1, polq-1, pph-5, ppw-1,
prde-1, prg-1, prmt-1, prmt-5, psme-4, ptc-1, puf-8, qars-1, qns-1, R06F6.8, rbd-1, rde-1, rha-2, rpc-1, rpn-1, rpn-2, rpoa-1, rpoa-2, rrf-3, rtel-1, sart-3, sep-1, skih-2, smg-1, such-1,
T04A8.7, T05H10.1, T22D1.3, taf-6.2, tag-151, tag-77, tars-1, tat-3, tbc-9, tbcd-1, tcer-1, thum-1, tim-1, toe-1, trr-1, tsn-1, tufm-2, uba-1, uba-2, ubr-1, ubr-4, ufd-3, uso-1, usp28, vars-1,
vbh-1, vha-7, vps-15, vps-16, vps-35, vps-54, W06E11.1, wago-1, wars-1, wrn-1, xpb-1, xpd-1, Y119D3B.14, Y48B6A.13, Y48C3A.20, Y53C12B.1, Y54E10A.11, Y54E10A.6, Y54E2A.4, Y57A10A.31, ythc-2, zfr-1, znfx-1, zyg-8, zyg-9

Set: tRNA binding (GO:0000049)
